# ubiquitin-like protein transferase activity

Organism: Homo sapiens
Source: miEAA, miRPathDB GO Molecular function mature

microRNAs (20):
hsa-miR-27a-3p, hsa-miR-5692a, hsa-miR-182-5p, hsa-miR-34a-5p, hsa-miR-29c-3p, hsa-miR-21-5p, hsa-miR-29a-3p, hsa-miR-20a-5p, hsa-miR-100-5p, hsa-miR-493-3p, hsa-miR-93-5p, hsa-miR-203a-3p, hsa-miR-376c-3p, hsa-miR-186-5p, hsa-miR-29b-3p, hsa-miR-1278, hsa-miR-17-5p, hsa-miR-30c-5p, hsa-miR-19a-3p, hsa-miR-106b-5p
